Organism: Drosophila melanogaster
Source: Gene Ontology annotations
Aspect: biological process
Evidence codes: IBA biological aspect of ancestor

Genes annotated directly (1):
- BORCS5 (BLOC-1 related complex subunit 5): involved in, IBA

GO term: positive regulation of anterograde synaptic vesicle transport
Any process that activates or increases the frequency, rate or extent of anterograde synaptic vesicle transport.
Identifier: GO:1903744
Synonyms: up regulation of anterograde synaptic vesicle transport; up-regulation of anterograde synaptic vesicle transport; upregulation of anterograde synaptic vesicle transport
Parent terms: is a positive regulation of vesicle transport along microtubule; is a positive regulation of synaptic vesicle transport; is a regulation of anterograde synaptic vesicle transport
Regulates: positively regulates anterograde synaptic vesicle transport
